Glycerol
Homo sapiens, Harmonizome dataset DrugBank Drug Targets

A triol with a structure of propane substituted at positions 1, 2 and 3 by hydroxy groups. (Chemical Entities of Biological Interest Ontology, CHEBI_17754)

Link: http://www.drugbank.ca/drugs/DB04077
Set type: drug
Association: protein-drug associations by manual literature curation
Measurement: association by literature curation

Genes (13):
- ADH1B (alcohol dehydrogenase 1B (class I), beta polypeptide)
- ARF1 (ARF GTPase 1)
- CYP2E1 (cytochrome P450 family 2 subfamily E member 1)
- GSTP1 (glutathione S-transferase pi 1)
- HPGDS (hematopoietic prostaglandin D synthase)
- ISYNA1 (inositol-3-phosphate synthase 1)
- ITPR1 (inositol 1,4,5-trisphosphate receptor type 1)
- NAGA (alpha-N-acetylgalactosaminidase)
- PAEP (progestagen associated endometrial protein)
- PAPSS1 (3'-phosphoadenosine 5'-phosphosulfate synthase 1)
- PLA2G2E (phospholipase A2 group IIE)
- TGFBR2 (transforming growth factor beta receptor 2)
- TRDMT1 (tRNA aspartic acid methyltransferase 1)
